Disease: primary autosomal recessive microcephaly 13
Species: Rattus norvegicus
Database: Alliance of Genome Resources disease annotations
Description: A primary autosomal recessive microcephaly that has material basis in homozygous or compound heterozygous mutation in the CENPE gene on chromosome 4q24.
Identifier: DOID:0070283
Synonyms: CENPE-RELATED CONDITION; MCPH13
Parent terms: is a autosomal recessive primary microcephaly
Evidence codes: IEA electronic annotation

Associated genes (1):
- Cenpe (centromere protein E): implicated via orthology, IEA based on CENPE (Hsa)
